positive regulation of DNA-templated transcription, elongation
Gallus gallus, Gene Ontology annotations

Any process that activates or increases the frequency, rate or extent of transcription elongation, the extension of an RNA molecule after transcription initiation and promoter clearance by the addition of ribonucleotides catalyzed by a DNA-dependent RNA polymerase.

Identifier: GO:0032786
Synonyms: positive regulation of DNA-dependent transcription, elongation; positive regulation of transcription elongation, DNA-dependent
Parent terms: is a regulation of DNA-templated transcription elongation; is a positive regulation of DNA-templated transcription
Regulates: positively regulates DNA-templated transcription elongation
Child terms with annotated genes: positive regulation of transcription elongation by RNA polymerase II (14)
Aspect: biological process
Evidence codes: IBA biological aspect of ancestor; IEA electronic annotation

Genes annotated directly (3):
- CCNK (cyclin K): involved in, IBA
- CCNT1 (cyclin T1): involved in, IBA
- CCNT2 (cyclin T2): involved in, IBA

Genes annotated directly: involved in, IEA (5):
SUPT4H1, SCAF8, SUPT5H, PARP1, ERCC6

Further genes annotated to more specific terms (11):
- ZMYND8 (zinc finger MYND-type containing 8)
- PPP1CA (protein phosphatase 1 catalytic subunit alpha)
- CDK9 (cyclin dependent kinase 9)
- CDK12 (cyclin dependent kinase 12)
- WDR82 (WD repeat domain 82)
- CDC73 (cell division cycle 73)
- ELL2 (elongation factor for RNA polymerase II 2)
- CDK13 (cyclin dependent kinase 13)
- CTNNB1 (catenin beta 1)
- OCLN (occludin)
- PWWP2B (PWWP domain containing 2B)
